Set: G50073PQ
Species: Homo sapiens
Database: Enrichr library GlyGen Glycosylated Proteins 2022
Set type: proteins carrying a glycan
Resource: https://www.glygen.org/

Genes (10):
ATRN, BGN, COL12A1, COL6A2, FN1, GGH, KIAA0232, LAMP1, OLFML3, RCN1
